# MED16 (mediator complex subunit 16)

Organism: Homo sapiens
Source: TransmiR v3, ChIP-seq

Level 1: binding at a predicted promoter (3):
hsa-mir-12136 hsa-mir-4485 hsa-mir-3605
